microRNA set: intermediate filament binding (GO:0019215)
Species: Mus musculus
Database: miEAA, GO Annotations indirect mature

microRNAs (1):
mmu-miR-324-3p
